Set: islet cell tumor
Species: Homo sapiens
Database: Harmonizome dataset DISEASES Text-mining Gene-Disease Association Evidence Scores
Description: A pancreatic cancer that is located_in the pancreatic islet cells. (Human Disease Ontology, DOID_1799)
Set type: disease
Association: gene-disease associations from automated text-mining of biomedical literature
Measurement: association by text-mining

Genes (286):
INS, SST, MEN1, GCG, GAST, IAPP, PPY, IGF2, CHGA, NIT1, PTPRN, RPS15, HNRNPCL1, FOXM1, GLP1R, ABCC8, GCK, SLC2A2, CPE, INSR, PDX1, VIP, IGF1, GAD2, PPP2R5B,
POMC, CALCA, FFAR1, GIP, PTPN3, ENO2, SLC16A1, MRPS31, NRXN2, SCGN, CBLN3, G6PC2, SYP, IGFBP3, KCNJ11, MAN1A1, HMX1, SSTR1, SSTR5, GJA4, IL1B, SYT4, GHRH, SLC30A10, PCIF1,
SLC30A8, SSTR2, IGFBP2, ICA1, REM2, PAX4, MACROD1, ZGLP1, SYN1, MAPK8IP1, CBLN4, RNF175, FIGNL1, GPD2, CALCB, VGF, SYT7, PTH, RPS21, VAMP2, SNED1, KCNJ15, INSM1, RAB3A, ADCYAP1,
IRS2, SYT3, CLTRN, NSF, MUL1, CALM3, CALM2, CALM1, PTHLH, SSTR4, NR0B1, UPK2, CAMK2D, CPA6, HADH, NPY, EPHA3, DDIT3, FOXO1, TXLNG, NEUROD1, NACA3P, GAL, UCP2, CHGB,
FURIN, PKIB, CSH1, HNF1A, AP1M2, AKT1, SSTR3, SPINK1, CDH4, CSH2, STC1, PKM, S100A11, VSX1, GLUD1, CPB1, PKLR, AP2M1, PTPN21, PDE3B, IGFBP6, GET3, SOX6, SV2C, HMGN2,
ERN1, PGPEP1, UPK3A, PSMB6, SNAP23, DLL1, KCNJ3, NMNAT2, TSC2, SHB, MTOR, GRP, CCNB2, GJD2, HIF3A, PCSK1, SNTB2, CBLN1, SV2B, TRPV2, BTC, PRL, SYT1, SNX19, FOXA2,
KCNMA1, NPS, ISL1, STYX, IBTK, DEK, GHSR, NUCLEOLIN, S100A6, CASR, CASP3, SCG5, KCNJ4, PC, CCK, POU2F2, PRDM2, HK1, SLC15A4, IGFBP1, NKX2-2, HNRNPC, IRF1, NPTX1, ADM,
ITGA6, LRRC25, AFP, DNAH8, KCNJ5, FAM3B, NF1, CALB1, SCG3, LAMB2, JUN, LUZP4, MAPK8, NPY2R, SOCS6, GCGR, SV2A, ELOVL5, NCK1, EIF2AK3, NKX6-1, PDE1C, SLC27A2, SNAPIN, PIDD1,
MADD, P2RY1, LHX2, CEL, ATF4, LATS1, SDHC, ADCY2, GJA1, MEIS2, RAB2A, UBE2I, CD164, ZNF79, CELA1, MNX1, SLC8A2, CSN2, NLRP2, FST, CELA3B, ESPL1, AMY2A, STX1A, HSPH1,
RAPGEF4, PSMB5, EPHA2, HES6, FOS, RXRG, CHN2, RIMS1, RET, KNL1, CCKBR, ITPR2, DPP4, POU2F1, ACTN2, SPOP, CDH1, HMBS, PIP, PTPN12, NCAM1, GAN, PTPRD, GK, SERPINA7,
AK2, HRH2, VEGFA, PTF1A, SOX17, SOX2, GHRL, PYGM, GAPDH, VHL, PTPN11, EIF2AK2, ATXN10, SMS, PAX8, HSPA5, TXNIP, VAMP8, NMNAT1, SYN2, PDE8B, GRIN1, PDHA1, SDHD, DIABLO,
HADHA, GRPR, SDHB, LEP, OGDH, GRIN2D, MTR, FFAR4, PAX6, GLIS3, HSPBP1
